Organism: Homo sapiens
Source: Harmonizome dataset InterPro Predicted Protein Domain Annotations
Set type: protein domain
Association: protein-protein domain associations by sequence similarity to domain signatures
Measurement: association by computational motif search

Genes (133):
SPNS2, SLC33A2, SLC40A1, SLC16A14, SLC19A3, SLCO1B7, SPNS3, SLC16A7, SLC16A5, SLC33A1, SLC2A6, SLC22A17, MFSD2A, SLC22A5, SLC16A4, SLC68A1, SLC22A8, SLC17A5, SLC71A1, SLC37A1, OCLN, SLC22A3, SLC17A2, SLC2A13, SLC2A7,
SV2C, SLC2A9, SLC43A1, SLC17A7, SLC45A3, SLC16A10, MFSD8, SLC61A1, SLC22A23, SPNS1, SV2B, MFSD6L, SVOP, SLC17A9, SLC22A1, SLC2A11, FLVCR2, SLC22A16, SLC22A25, SLC22A13, SV2A, SLC43A3, SLC16A6, SLC22A12, SLC46A2,
SLC2A1, SLC2A2, SLC45A4, SLC18A1, SLC29A2, MFSD2B, SLC16A12, SLC15A2, SLC71A2, SLC2A10, SLC19A2, SLC15A3, SLC22A4, SLCO4A1, SLC2A4, SLCO2B1, SLCO5A1, SLC49A4, SLC46A1, SLCO1A2, MFSD6, MFSD1, SLC18B1, SLC16A9, SLC18A2,
SLC19A1, SLC22A24, FLVCR1, SLC60A1, SLC15A5, SLC16A3, SLC2A14, SLC18A3, SLC22A2, SLC17A6, SLC22A15, SLC37A2, SLCO3A1, SLC37A4, SLCO1B3, SLC46A3, SLC22A20P, SLC22A7, SLC22A6, SLC49A3, SLC2A3, SLC2A12, SLC37A3, SLC17A3, SLC29A4,
MFSD12, SLCO2A1, SLC2A8, SLC43A2, SLCO1B1, SLC17A1, SLC67A1, SLC16A11, SLCO6A1, SLC22A11, SLC16A8, SLC17A4, SLC17A8, SLC22A10, SVOPL, SLC15A4, SLC22A14, UNC93A, SLCO4C1, SLC2A5, SLCO1C1, SLC16A1, SLC60A2, SLC16A13, SLC67A2,
SLC29A1, SLC75A1, SLC16A2, SLC22A9, CLN3, SLC15A1, SLC45A2, MFSD11

Set: Major facilitator superfamily domain
Link: https://www.ebi.ac.uk/interpro/entry/IPR020846
